Organism: Homo sapiens
Source: ScType database
Tissue: Intestine

Expressed markers (15):
AP000705.7, BNC1, C3, CEMP1, CRB2, DSC3, EPCIP, HAS1, KLK11, PHYHIP, PTPRQ, TGM1, TNNT1, WNT10A, WT1

Cell type: Mesothelial cells, Intestine
